Gene set: IRF2BP1
Species: Homo sapiens
Database: Harmonizome dataset Pathway Commons Protein-Protein Interactions
Description: interferon regulatory factor 2 binding protein 1.  (NCBI Entrez Gene Database, 26145)
Link: http://www.ncbi.nlm.nih.gov/gene/26145
Set type: interacting protein
Association: protein-protein associations from low-throughput or high-throughput protein-protein interaction data
Measurement: association by data aggregation

Genes (30):
- AP5Z1 (adaptor related protein complex 5 subunit zeta 1)
- ATF2 (activating transcription factor 2)
- ATF7 (activating transcription factor 7)
- ATG7 (autophagy related 7)
- EEF1A1 (eukaryotic translation elongation factor 1 alpha 1)
- EEF1D (eukaryotic translation elongation factor 1 delta)
- EEF1G (eukaryotic translation elongation factor 1 gamma)
- FOXK1 (forkhead box K1)
- FOXK2 (forkhead box K2)
- HCFC1 (host cell factor C1)
- HCFC2 (host cell factor C2)
- IRF2 (interferon regulatory factor 2)
- IRF2BP2 (interferon regulatory factor 2 binding protein 2)
- IRF2BPL (interferon regulatory factor 2 binding protein like)
- IRF9 (interferon regulatory factor 9)
- JDP2 (Jun dimerization protein 2)
- JUNB (JunB proto-oncogene, AP-1 transcription factor subunit)
- JUND (JunD proto-oncogene, AP-1 transcription factor subunit)
- PCBD2 (pterin-4 alpha-carbinolamine dehydratase 2)
- PPP3CA (protein phosphatase 3 catalytic subunit alpha)
- PPP3CB (protein phosphatase 3 catalytic subunit beta)
- RPLP0 (ribosomal protein lateral stalk subunit P0)
- SH3KBP1 (SH3 domain containing kinase binding protein 1)
- SMAD1 (SMAD family member 1)
- SOX2 (SRY-box transcription factor 2)
- SUMO1 (small ubiquitin like modifier 1)
- SUMO2 (small ubiquitin like modifier 2)
- TGIF1 (TGFB induced factor homeobox 1)
- UBC (ubiquitin C)
- VARS1 (valyl-tRNA synthetase 1)
